GO term: rRNA (adenine-N6,N6-)-dimethyltransferase activity
Species: Saccharomyces cerevisiae S288C
Database: Gene Ontology annotations
Description: Catalysis of the dimethylation of two adjacent adenine residues in a rRNA, using S-adenosyl-L-methionine as a methyl donor.
Identifier: GO:0000179
Synonyms: 18S rRNA dimethylase activity; dimethyladenosine transferase activity; S-adenosylmethionine-6-N', N'-adenosyl(rRNA) dimethyltransferase activity
Parent terms: is a N-methyltransferase activity; is a rRNA (adenine) methyltransferase activity
Child terms with annotated genes: 18S rRNA (adenine(1779)-N(6)/adenine(1780)-N(6))-dimethyltransferase activity (1)
Aspect: molecular function
Evidence codes: IBA biological aspect of ancestor; IEA electronic annotation; ISS sequence or structural similarity; NAS non-traceable author statement

Genes annotated directly (1):
- DIM1 (putative dimethyladenosine transferase): enables, NAS PMID:8064863; IEA; IBA; ISS PMID:8064863
